Gene set: hsa-miR-3141
Species: Homo sapiens
Database: Enrichr library TargetScan microRNA 2017
Set type: predicted targets of a microRNA
Resource: http://www.targetscan.org/

Genes (879):
PDZK1IP1, USF2, NBEAL2, SCN2B, UNK, DUSP4, COL6A1, PACS2, SRPK1, MAFG, FBLN7, MEF2D, RASL10B, ANK1, PRDM16, RER1, TRAF1, ZNF792, KCTD2, KIAA2013, PHC2, CCDC134, LEF1, ZNF511, KLF16,
ASPNAT, ADCYAP1R1, NRGN, MNT, NR2C2, NGB, H2AX, PITX2, NTSR1, MRTFB, CEBPA, HOXD4, MVB12B, SEZ6L2, PCDHA9, TRIM66, B4GALT5, LTO1, KRTAP10-1, NSMF, CITED4, CBX7, NEUROG3, PGS1, PPIL2,
SCRT1, AMDHD2, FOSB, MTSS2, TP53I11, REEP2, STXBP1, BICRA, CD300LB, ROGDI, ZNF579, NXPH3, PPP1R13B, KREMEN1, WFDC10A, SIX3, ULK4, TNRC6C, ELL2, DDX31, PLEKHG3, ARHGEF4, STK32B, FAXDC2, AXIN2,
ACOT11, BTBD2, FOXE3, RUSC1-AS1, BEST2, SEPTIN2, TLR5, OLFM1, BCL11B, SNAP29, ENAH, MAPK15, CCDC106, MIB2, MRM1, SLC35D1, SIGLEC7, SBK1, ADM2, FAM78A, PLXNA2, RAP1GAP2, LSP1, ADCY1, CHST8,
RARG, TIMM13, HTR4, CKLF-CMTM1, CMIP, DOCK3, CACNA1C, CALHM1, ZNF385A, ZER1, RAPGEF3, MESD, ACVR1B, CALR, TCIRG1, HMGA1, LINC02875, AGPAT3, MANBAL, AZU1, RPRM, LRRC23, ENOPH1, CRABP1, AMOTL2,
GBGT1, GRAPL, MAPT, GIPC3, ELL, WTIP, BHLHE22, PCYT2, ELFN2, UBN1, NDOR1, CPM, MAPK4, SLC6A17, RCOR2, HDAC10, ZBTB8B, UNC13A, DPH5, GMDS, HSPA12B, GNAO1, KCTD10, SH3PXD2B, RSPO4,
PRKCA, TRAM2, SLC25A22, C1orf226, ABAT, OSBP2, ATP1B2, AGO2, MAGI3, WDR5, DGKQ, NSL1, SLC39A13, PGAP3, CTNND1, TEKT5, COX4I2, GNE, ELAVL3, OTX1, PPIL1, ZSWIM4, CORO2B, MTMR3, MTHFSD,
CLSTN3, EFHD2, ARHGEF12, GTPBP1, ANPEP, MKNK2, FAM20C, FBLIM1, CCDC85C, MMP24, PAQR4, MARK4, RASL10A, EGR4, KMT2D, SPATA19, RPRML, VMAC, HOXD8, ZFAT, KAT6A, KLHL30, RTL10, TPPP, STK11,
FBXW8, SCRT2, ADAMTS2, SLC24A2, MLLT1, NAAA, PREX1, PGPEP1, ARHGAP6, RRP7A, LRRTM2, DEAF1, ING5, CYTH3, RBSN, DOLPP1, THOP1, NR2E1, SSH1, TMEM259, KIAA1671, RAX2, PEDS1-UBE2V1, LRFN1, NME9,
NFATC2IP, CASP10, OIT3, BAHCC1, S100A16, SNAPC2, TECPR2, KLF3, GALNT17, MICAL3, PHLDB3, RASA4, CPLX1, MAFK, MRPL12, BLK, AAK1, TTLL12, ATOH8, RPS6KA2, RAP2A, PELI3, RD3, FAM81A, MGRN1,
UBR4, CELF5, TCAP, RAI1, ZNF862, HIPK2, DIDO1, MGLL, RFNG, BAIAP2, SLC25A34, CSNK1G2, ARL4C, USP36, CCDC97, SPINT2, MAX, NXN, NMNAT2, EFR3B, MAFB, VASN, TMEM185A, BAD, HDAC4,
ZCCHC3, ABCD1, PXN, HAGH, TK2, KYAT1, CHST3, OGDH, SLC22A13, LZTS1, CACNA1D, SYNPO, JDP2, CUL4A, APLNR, ARB2A, ADAM11, RXRA, SLC35F1, CALM3, HPSE2, KLF6, FOXD1, NRBP2, FOXI2,
TUBB3, TCF19, SPECC1L, SFTPB, AMIGO3, SRF, NR5A1, GIMAP1, TNNT3, ANKRD22, SLC7A4, MYH14, NATD1, SLC12A7, SDHAF2, TSPYL1, FCRL5, GLYR1, IGF2R, ITPR1, ZNF598, TEF, SPDEF, EPN2, CLPB,
KRTAP17-1, ALPK3, SCAMP4, AKAP6, KDM2A, GPR107, TRIOBP, LRRC14, CRAT, CYTH1, ATP2B3, DLX3, CYTH2, PPP1R11, POLR1A, MSRB1, MAPKBP1, CLPTM1, JUND, PIP5K1C, PLXNA3, ZNF512B, ZHX3, TMUB1, FAM90A1,
NKG7, LYZL2, GPX1, KHNYN, MYO1D, DMRTB1, TRIM67, MRPL36, PLAGL2, WDR4, SLC27A1, SLC6A20, LINC02693, VPS39, TRAF7, REXO1L1P, BLOC1S3, FBXL16, FLT4, ABO, WDR86, CST9, PLAC4, PTPN3, PLXNA1,
DIRAS2, ERC1, SMC1A, COMMD4, ZFP41, RECQL5, KSR2, VAMP2, ADAMTS14, DLGAP2, LCN15, ENTREP2, PARP3, ATP2B2, AMOTL1, PRDM1, DLGAP3, TNK2, MYO10, FOXK2, SEZ6, ALKBH5, PTK7, PNMA8B, CBLN2,
SLC25A29, CLYBL, STRA6, CCDC184, ISLR2, ZNF710, KCNA3, SNAP47, ADGRB1, TGM7, TMEM92, ERAP1, SNAI3, OGFOD3, SFT2D3, GOSR1, MAN1C1, ZBTB7B, MLLT6, WNT3A, ZNF439, P3H4, KLK10, METTL21A, ETV6,
DNAJB12, EHD2, ZNF787, PRKAR1B, MOB1B, SHANK3, VPS52, LMX1B, IFNLR1, KIF17, DUSP15, CCR7, CDC42BPB, RBMS2, STAM2, PEX26, XYLB, TNFSF12-TNFSF13, FKBP5, NICN1, NR3C1, AP3S2, SYPL2, RABEP2, CACNA2D2,
RTL8A, FBXL18, SNED1, HCFC1, EIF5AL1, GABBR2, CEPT1, GDAP1L1, EARS2, SYN3, CNP, SOX8, UGGT1, RABL6, PTPRN2, MTA1, SFXN5, ZNF793, BRSK2, TH, NUDT8, SPOCK2, GRM2, PHF21A, KCMF1,
NAA60, LTAP1, RUNX3, VSTM2L, HR, LGALS3BP, ZNF331, BTG2, BCL2L13, NELFA, FHL2, RNF223, WNK3, TAMALIN, RFX1, PCARE, KIAA0513, ZNF282, ARPIN-AP3S2, C19orf47, CDR2L, ATAD3B, C22orf46P, SPTBN2, FAM124A,
ACSF3, ATP11A, HAPSTR1, ARHGAP19, ARMC6, ACTN1, PIM3, PITPNM3, TSC1, CDKN2A, JAKMIP3, PLA2G4E, CPTP, GRAMD2B, VWA3B, FAAP20, ELK1, NUCB1, SLC25A18, PIGN, STXBP4, ATP8A2, C20orf203, CDIP1, DISP3,
STX1B, EPHB2, TRIM68, NTNG1, CYRIA, ANKLE2, NCS1, PLEKHG4B, USP22, CLDN9, ZBTB46, AURKAIP1, NPAS4, MEN1, KIF5C, TSPAN11, SAPCD2, C1orf116, MMP15, LRCH4, ADRA1B, EML3, VSIR, TNN, MIR1915HG,
MPV17L2, A4GALT, TMEM170B, TNF, RGS16, RASGEF1A, TNNC2, C20orf96, GNA12, ANO8, WWOX, ADAP1, PLXNA4, CMTM1, POLH, SZT2, ZNF395, PGBD5, HTRA3, ELMO1, PCSK2, CCDC120, CLEC4E, MROH6, AGPAT4,
KRT77, SASH3, CUX1, ISM1, LRRC32, MIS18A, AP3M2, TRAK1, LRRC4B, FLNA, KLHL6, PHLDB1, PPM1F, PELI2, B3GNT6, KMT5A, PRR23C, STN1, KHSRP, SP6, GAB2, SPPL2B, ZMIZ2, ST6GALNAC4, KPNA4,
HPD, ITGB2, ORAI2, HOXD9, PDE4C, CERS1, MGAT5B, TBC1D17, CRABP2, TMEM214, MYO1E, NEURL1, TNFSF13, PLA2G4F, EPHB3, VASP, VPS25, HHIPL1, FAM131B, CREB1, TPPP3, LYZL1, NPTX1, ZKSCAN1, CHRNA4,
CAMK2G, SH3GL1, COL5A1, TNRC6B, VIPR2, TOM1L2, MBD1, THEM6, FBXO44, RPP25, AKT1, POFUT2, SDC1, RAX, HMGXB4, DHCR7, SLC30A8, NOL12, MIDN, CDC42SE1, LINC03040, BCR, MAP2K7, GRM7, RTL8B,
ACTR3B, BCL2L11, BCORL1, MRGPRF, CDCP1, ATP6V1B1, TSPAN9, ZNF276, ARHGAP1, ELP3, MAP2K2, RNMT, B3GALNT2, HSPG2, BCAM, DAG1, NUTM2D, BNIP1, N4BP1, MED12L, DUSP8, HPSE, DOK7, ACSS1, ITGA10,
IL17RA, PGR, ZNF697, NDRG1, UBOX5, STMN3, DHX37, MAVS, H2AJ, CEND1, DGKD, TRMT61A, OPA3, CALB2, IVD, KLHDC7A, ZNF490, ATXN7L3, ZDHHC14, TNFRSF14, LCNL1, ATP6V0E2, LINC02872, PACSIN1, ARF1,
SPHK2, PCBP3, SFN, SPTB, ZNF444, PRAF2, CFLAR, SBNO1, ADAMTSL4, KIAA0930, COL18A1, FXYD3, SLC29A3, CDH11, EIF4EBP1, BEGAIN, MAPKAPK2, CERS6, ZFTA, IER2, ISM2, ISL2, CDK5R1, PRMT1, GNL1,
FA2H, VANGL1, CACFD1, ROBO2, ZNF469, NGEF, GPRIN1, SMG7, RAB35, LBX1, TMEM192, TNNI1, KIAA1549, FAM163A, SPSB1, MCM3, SETD3, SLC25A35, FURIN, TCF21, SDCBP2, ADAT3, LAGE3, ZBTB7C, SLC34A1,
DNAJC11, MID1IP1, ZBTB45, UBXN2B, MOCS1, KLK9, SYT8, MEGF8, NKX2-1, LTBP2, MON1B, ARRDC1, NFASC, CHD6, PDX1, GREM2, NCKAP5L, NFIX, SDC4, LRTM2, REM1, GMEB2, SECTM1, ANO10, AKAP3,
ANKRD33B, GATD1, SLC39A8, CASP2, PAX2, CD37, WWC3, ILF3, LDLRAP1, SOCS1, TFAP2B, PBX1, FBXO41, USP40, SUSD6, LIMS2, NCLN, FBXL7, PDPK1, KLRG1, CEMIP, KCNT1, ZYX, ABL1, GRAMD4,
FAM90A7, CLCC1, ZC3H12A, SURF4, CHST1, IRF4, CTXN1, TMEM79, WDR93, DAZAP2, ZC3H7B, PSMB2, PGAP6, PRR34, PRKAG2, WIPI2, CYP26B1, DESI1, UBE2V1, STRADA, GNAQ, RFLNA, MAPK8IP1, BAIAP3, CCL25,
SH3BP4, ARC, MAPK3, TAFAZZIN, PRAP1, MRGBP, MPZ, SOST, HSPA12A, CAVIN3, PI15, GATA4, C2orf72, AMER2, IL32, UBASH3A, NLE1, EGFL7, LYPD5, CHFR, CPNE5, H6PD, CALM1, ADAMTS7, SMOX,
APLN, ENGASE, ATP6V0C, PLB1, TBL1X, JMJD4, SRP19, SIN3B, CTDSP2, BCL9L, RAB1B, SEPTIN1, EPB41L1, IGLON5, CRISPLD2, UTF1, DBN1, CABLES1, HNF4A, DLX2, CHID1, DGCR2, VPS53, HMGB3, CSNK1D,
SLC38A10, MAP1A, PSKH1, CACNG7
